regulation of keratinocyte proliferation
Canis lupus familiaris, Gene Ontology annotations

Any process that modulates the rate, frequency or extent of keratinocyte proliferation. Keratinocyte proliferation is the multiplication or reproduction of keratinocytes, resulting in the expansion of a cell population.

Identifier: GO:0010837
Parent terms: is a regulation of epithelial cell proliferation
Regulates: regulates keratinocyte proliferation
Child terms with annotated genes: positive regulation of keratinocyte proliferation (6); negative regulation of keratinocyte proliferation (5)
Aspect: biological process
Evidence codes: IEA electronic annotation

Genes annotated directly: involved in, IEA (7):
GPR15LG, OVOL2, OVOL3, PRKD1, SRSF6, ZFP36, ZFP36L1

Further genes annotated to more specific terms (11):
CASK, EXTL3, FGF10, KLF9, MED1, NOTCH2, SNAI2, STXBP4, TGM1, VDR, YAP1
